# SMG1

Organism: Homo sapiens
Source: miEAA, miRTarBase mature

microRNAs (137):
- hsa-let-7b-5p
- hsa-miR-100-5p
- hsa-miR-106a-5p
- hsa-miR-1193
- hsa-miR-122-5p
- hsa-miR-1249-5p
- hsa-miR-1256
- hsa-miR-126-5p
- hsa-miR-1304-3p
- hsa-miR-1307-3p
- hsa-miR-141-5p
- hsa-miR-142-3p
- hsa-miR-143-5p
- hsa-miR-1468-3p
- hsa-miR-17-3p
- hsa-miR-181a-5p
- hsa-miR-183-5p
- hsa-miR-19a-3p
- hsa-miR-19b-3p
- hsa-miR-212-5p
- hsa-miR-2276-3p
- hsa-miR-2392
- hsa-miR-31-5p
- hsa-miR-3125
- hsa-miR-3135b
- hsa-miR-3153
- hsa-miR-3169
- hsa-miR-3184-3p
- hsa-miR-3189-3p
- hsa-miR-32-5p
- hsa-miR-329-3p
- hsa-miR-330-3p
- hsa-miR-335-5p
- hsa-miR-338-5p
- hsa-miR-3609
- hsa-miR-361-5p
- hsa-miR-3612
- hsa-miR-362-3p
- hsa-miR-3652
- hsa-miR-3916
- hsa-miR-4267
- hsa-miR-4282
- hsa-miR-4284
- hsa-miR-4302
- hsa-miR-4311
- hsa-miR-4422
- hsa-miR-4426
- hsa-miR-4430
- hsa-miR-4485-5p
- hsa-miR-4519
- hsa-miR-4638-5p
- hsa-miR-4647
- hsa-miR-4659a-3p
- hsa-miR-4659b-3p
- hsa-miR-4662b
- hsa-miR-4666a-3p
- hsa-miR-4676-5p
- hsa-miR-4679
- hsa-miR-4687-3p
- hsa-miR-4709-5p
- hsa-miR-4740-5p
- hsa-miR-4762-5p
- hsa-miR-4795-3p
- hsa-miR-4802-5p
- hsa-miR-488-3p
- hsa-miR-502-5p
- hsa-miR-504-3p
- hsa-miR-510-3p
- hsa-miR-539-5p
- hsa-miR-545-5p
- hsa-miR-548a-5p
- hsa-miR-548ab
- hsa-miR-548ad-5p
- hsa-miR-548ae-5p
- hsa-miR-548ah-5p
- hsa-miR-548aj-5p
- hsa-miR-548ak
- hsa-miR-548am-5p
- hsa-miR-548ap-5p
- hsa-miR-548aq-5p
- hsa-miR-548ar-5p
- hsa-miR-548as-5p
- hsa-miR-548au-5p
- hsa-miR-548aw
- hsa-miR-548ay-5p
- hsa-miR-548az-5p
- hsa-miR-548b-5p
- hsa-miR-548bb-5p
- hsa-miR-548c-5p
- hsa-miR-548d-5p
- hsa-miR-548f-5p
- hsa-miR-548g-5p
- hsa-miR-548h-5p
- hsa-miR-548i
- hsa-miR-548j-5p
- hsa-miR-548n
- hsa-miR-548o-5p
- hsa-miR-548t-5p
- hsa-miR-548w
- hsa-miR-548x-5p
- hsa-miR-548y
- hsa-miR-5583-3p
- hsa-miR-5584-5p
- hsa-miR-559
- hsa-miR-5681a
- hsa-miR-5693
- hsa-miR-5698
- hsa-miR-575
- hsa-miR-615-3p
- hsa-miR-647
- hsa-miR-648
- hsa-miR-6499-3p
- hsa-miR-650
- hsa-miR-6512-3p
- hsa-miR-6515-5p
- hsa-miR-6720-5p
- hsa-miR-6733-5p
- hsa-miR-6739-5p
- hsa-miR-6741-3p
- hsa-miR-6797-5p
- hsa-miR-6812-3p
- hsa-miR-6835-3p
- hsa-miR-6842-3p
- hsa-miR-6843-3p
- hsa-miR-6845-3p
- hsa-miR-6847-5p
- hsa-miR-6848-3p
- hsa-miR-6858-3p
- hsa-miR-6859-5p
- hsa-miR-6875-3p
- hsa-miR-6890-3p
- hsa-miR-7974
- hsa-miR-8070
- hsa-miR-877-5p
- hsa-miR-891a-3p
- hsa-miR-92a-3p
- hsa-miR-92b-3p
